GO term: urate biosynthetic process
Species: Canis lupus familiaris
Database: Gene Ontology annotations
Description: The chemical reactions and pathways resulting in the formation of urate, the anion of uric acid, 2,6,8-trioxypurine.
Identifier: GO:0034418
Synonyms: urate biosynthesis; urate formation; urate synthesis; uric acid biosynthetic process
Parent terms: is a small molecule biosynthetic process; is a urate metabolic process; is a purine-containing compound biosynthetic process
Aspect: biological process
Evidence codes: IEA electronic annotation

Genes annotated directly (1):
- PRPS1 (phosphoribosyl pyrophosphate synthetase 1): involved in, IEA
